Organism: Homo sapiens
Source: Enrichr library DGIdb Drug Targets 2024
Set type: protein targets of a drug or compound
Resource: https://dgidb.org/

Genes (24):
NF1 FKBP1A ABCB1 RPTOR FBXW7 ERBB2 HRAS CDKN2A APC NRAS TSC1 MTOR AR FLCN FGF2 PTEN FGFR1 RB1 EGFR EML4 CRLF2 PIK3CA ALK RHEB

Gene list: SIROLIMUS
